Organism: Pseudomonas aeruginosa PAO1
Source: Gene Ontology annotations
Aspect: molecular function
Evidence codes: IEA electronic annotation

Genes annotated directly: enables, IEA (4):
bkdA1, PA3417, sucA, PA4150

Further genes annotated to more specific terms (2):
- bkdA2 (2-oxoisovalerate dehydrogenase subunit beta)
- aceE (pyruvate dehydrogenase subunit E1)

GO term: oxidoreductase activity, acting on the aldehyde or oxo group of donors, disulfide as acceptor
Catalysis of an oxidation-reduction (redox) reaction in which an aldehyde or ketone (oxo) group acts as a hydrogen or electron donor and reduces a disulfide.
Identifier: GO:0016624
Synonyms: oxidoreductase activity, acting on the aldehyde or oxo group of donors, disulphide as acceptor
Parent terms: is a oxidoreductase activity, acting on the aldehyde or oxo group of donors
Child terms with annotated genes: branched-chain 2-oxo acid dehydrogenase activity (2); oxoglutarate dehydrogenase (succinyl-transferring) activity (1); pyruvate dehydrogenase (acetyl-transferring) activity (3)
